Compound: SJ000029642
Species: Homo sapiens
Database: DGIdb

Targets (11):
- ATXN2 (ataxin 2): DTC
- BAZ2B (bromodomain adjacent to zinc finger domain 2B): DTC
- CYP1A2 (cytochrome P450 family 1 subfamily A member 2): DTC
- CYP2D6 (cytochrome P450 family 2 subfamily D member 6 (gene/pseudogene)): DTC
- GLP1R (glucagon like peptide 1 receptor): DTC
- GMNN (geminin DNA replication inhibitor): DTC
- HSP90AA1 (heat shock protein 90 alpha family class A member 1): DTC
- KDM4A (lysine demethylase 4A): DTC
- MPI (mannose phosphate isomerase): DTC
- SMAD3 (SMAD family member 3): DTC
- TP53 (tumor protein p53): DTC
